Organism: Canis lupus familiaris
Source: Gene Ontology annotations
Aspect: biological process
Evidence codes: IBA biological aspect of ancestor; IEA electronic annotation

Genes annotated directly (3):
- A0A8I3PXP0: involved in, IEA
- BSN (bassoon presynaptic cytomatrix protein): involved in, IBA; IEA
- PCLO (piccolo presynaptic cytomatrix protein): involved in, IBA; IEA

GO term: presynaptic active zone assembly
The aggregation, arrangement and bonding together of a set of components to form a presynaptic active zone. The presynaptic active zone is a specialized region of the plasma membrane and cell cortex of a presynaptic neuron; encompasses a region of the plasma membrane where synaptic vesicles dock and fuse, and a specialized cortical cytoskeletal matrix.
Identifier: GO:1904071
Synonyms: pre-synaptic active zone assembly; pre-synaptic active zone formation; presynaptic active zone formation
Parent terms: is a cellular component assembly; is a presynaptic active zone organization; part of presynapse assembly
